sugar transmembrane transporter activity
Xenopus tropicalis, Gene Ontology annotations

Enables the transfer of a sugar from one side of a membrane to the other. A sugar is any member of a class of sweet, water-soluble, crystallizable carbohydrates, which are the monosaccharides and smaller oligosaccharides.

Identifier: GO:0051119
Parent terms: is a carbohydrate transmembrane transporter activity
Child terms with annotated genes: monosaccharide transmembrane transporter activity (22)
Aspect: molecular function
Evidence codes: IBA biological aspect of ancestor; IEA electronic annotation; ISS sequence or structural similarity

Genes annotated directly (1):
- slc50a1 (solute carrier family 50 (sugar efflux transporter), member 1): enables, IEA; ISS; IBA

Further genes annotated to more specific terms (22):
fdft1, slc23a2, slc2a1, slc2a10, slc2a11, slc2a11.2, slc2a11.3, slc2a11l2, slc2a12, slc2a2, slc2a3, slc2a4, slc2a5, slc2a7, slc2a8, slc2a9, slc2a9l, slc45a1, slc5a10, slc5a2, slc5a9, zfyve9
